RNA-3'-phosphate cyclase activity
Xenopus laevis, Gene Ontology annotations

Catalysis of the reaction: ATP + RNA 3'-terminal-phosphate = AMP + diphosphate + RNA terminal-2',3'-cyclic-phosphate.

Identifier: GO:0003963
Parent terms: is a cyclase activity; is a ligase activity, forming phosphoric ester bonds; is a catalytic activity, acting on RNA
Aspect: molecular function
Evidence codes: IEA electronic annotation

Genes annotated directly (1):
- rtca.L (RNA 3'-terminal phosphate cyclase L homeolog): enables, IEA
